# GOBP_CELLULAR_RESPONSE_TO_DEXAMETHASONE_STIMULUS

Organism: Homo sapiens
Source: MSigDB 2026.2.Hs, GO biological process

cellular response to dexamethasone stimulus

Members (17):
AQP1, ASS1, ATP5F1A, AXIN2, CASP9, CFLAR, ERRFI1, FECH, NR3C1, PCK1, PCK2, SERPINF1, SRD5A1, TBX2, TFAP4, TGFB1, USP8

Exact source: GO:0071549
